# Hypertrophic Cardiomyopathy

Organism: Homo sapiens
Source: Enrichr library Elsevier Pathway Collection
Set type: genes taking part in a curated pathway
Resource: http://www.transgene.ru/disease-pathways/

Genes (89):
EDNRB, TRADD, EIF4EBP1, DMD, MEF2A, MTOR, TIMP2, TLN1, STAT3, TNNC1, MAPK1, TNNI3, TNFRSF1A, JUN, MAPK3, NFATC1, NFKBIA, EIF4EBP2, CSRP3, CASQ2, EDN1, JAK1, STAT1, MYH7, ACTC1,
JAK2, MAP2K3, TTN, MMP2, GNAQ, AGT, TGFBR1, ACTA1, TGFB1, EDNRA, IRS1, RPS6KB2, FOS, GATA4, IL6, TPM1, MYOZ2, MYBPC3, RASGRP1, IL6ST, MAP3K5, TCAP, ACTG1, RAF1, MMP9,
CMD1F, IGF1, MYL3, MYL2, SLC8A1, DAG1, AGTR1, TIMP1, MYH6, PTK2B, TRAF2, EIF4E, MAP2K1, MAP3K14, GSK3B, RYR2, RASGRF1, ATP2A2, TGFBR2, NPPB, CAV3, SMAD3, GNA11, MAPK14, IGF1R,
TNNT2, ANKRD1, AKT1, NPPA, IL6R, MAP2K6, JPH2, VCL, CACNA1C, TNF, SMAD2, PLN, MAP2K2, ACTN2
